# Decreased circulating osteocalcin level

Organism: Homo sapiens
Source: Human Phenotype Ontology gene annotations

A reduced level of osteocalcin in the blood.

Genes with this phenotype in their diseases (2):
- AVP (arginine vasopressin): neurohypophyseal diabetes insipidus (OMIM:125700)
- CCDC134 (coiled-coil domain containing 134): osteogenesis imperfecta, type XXII (OMIM:619795, 1/3)

Identifier: HP:0031429
Parent terms: is a Abnormal circulating osteocalcin level
